Membrane glycoprotein OX2 (CD200)
Therapeutic Target Database, clinical trial target

Gene: CD200
Synonyms: OX2 membrane glycoprotein; OX-2 membrane glycoprotein; My033; MOX2; MOX1
Class: Immunoglobulin
Function: May regulate myeloid cell activity in a variety of tissues. Costimulates T-cell proliferation.

Drugs by highest clinical status
Phase 2: ALXN6000
